Organism: Homo sapiens
Source: DisGeNET, curated associations
Class: Pathologic Function

Associated genes (5):
- PLAU (plasminogen activator, urokinase): score 0.50; CTD; 4 papers
- F7 (coagulation factor VII): score 0.40; CTD; 5 papers
- PLAT (plasminogen activator, tissue type): score 0.30; CTD; 14 papers
- SLC23A1 (solute carrier family 23 member 1): score 0.30; CTD; 1 papers
- UBIAD1 (UbiA prenyltransferase domain containing 1): score 0.30; CTD; 1 papers

Disease: Intracranial Hemorrhage
UMLS: C0151699
